# holoprosencephaly 9

Organism: Homo sapiens
Source: Alliance of Genome Resources disease annotations
Evidence codes: IAGP association of genotype and phenotype

A holoprosencephaly that has material basis in heterozygous mutation in the GLI2 gene on chromosome 2q14.

Associated genes (1):
- GLI2 (GLI family zinc finger 2): implicated, IAGP

Identifier: DOID:0110873
Synonyms: HOLOPROSENCEPHALY WITH MICROPHTHALMIA AND FIRST BRANCHIAL ARCH ANOMALIES; HPE9; Pituitary Anomalies with Holoprosencephaly-Like Features
Parent terms: is a autosomal dominant disease; is a polydactyly; is a holoprosencephaly; is a hypopituitarism
